E2F1 (E2F transcription factor 1) (part 4 of 8)
Homo sapiens, GTRD 20.06

Method: at least one ChIP-seq meta-cluster of the factor in the promoter, -1000 to +100 bp from the transcription start site

Bound genes, continued:
ENSG00000257289 ENSG00000257292 ENSG00000257303 ENSG00000257319 ENSG00000257327 ENSG00000257341 ENSG00000257355 ENSG00000257379 ENSG00000257390 ENSG00000257415 ENSG00000257433 ENSG00000257476 ENSG00000257488 ENSG00000257489 ENSG00000257497 ENSG00000257512 ENSG00000257520 ENSG00000257531 ENSG00000257564 ENSG00000257582 ENSG00000257622 ENSG00000257649 ENSG00000257657 ENSG00000257680 ENSG00000257718
ENSG00000257767 ENSG00000257800 ENSG00000257802 ENSG00000257808 ENSG00000257818 ENSG00000257830 ENSG00000257839 ENSG00000257848 ENSG00000257896 ENSG00000257921 ENSG00000257935 ENSG00000257941 ENSG00000257953 ENSG00000257954 ENSG00000258017 ENSG00000258038 ENSG00000258048 ENSG00000258051 ENSG00000258072 ENSG00000258082 ENSG00000258101 ENSG00000258104 ENSG00000258120 ENSG00000258125 ENSG00000258128
ENSG00000258130 ENSG00000258168 ENSG00000258186 ENSG00000258210 ENSG00000258230 ENSG00000258244 ENSG00000258251 ENSG00000258253 ENSG00000258256 ENSG00000258271 ENSG00000258284 ENSG00000258285 ENSG00000258290 ENSG00000258311 ENSG00000258325 ENSG00000258332 ENSG00000258358 ENSG00000258384 ENSG00000258404 ENSG00000258417 ENSG00000258446 ENSG00000258457 ENSG00000258461 ENSG00000258465 ENSG00000258469
ENSG00000258482 ENSG00000258503 ENSG00000258506 ENSG00000258529 ENSG00000258531 ENSG00000258539 ENSG00000258568 ENSG00000258569 ENSG00000258571 ENSG00000258592 ENSG00000258595 ENSG00000258615 ENSG00000258623 ENSG00000258633 ENSG00000258636 ENSG00000258648 ENSG00000258653 ENSG00000258655 ENSG00000258658 ENSG00000258665 ENSG00000258671 ENSG00000258674 ENSG00000258675 ENSG00000258677 ENSG00000258685
ENSG00000258691 ENSG00000258704 ENSG00000258711 ENSG00000258728 ENSG00000258741 ENSG00000258743 ENSG00000258748 ENSG00000258754 ENSG00000258774 ENSG00000258777 ENSG00000258785 ENSG00000258790 ENSG00000258793 ENSG00000258802 ENSG00000258813 ENSG00000258815 ENSG00000258829 ENSG00000258876 ENSG00000258881 ENSG00000258887 ENSG00000258896 ENSG00000258915 ENSG00000258924 ENSG00000258941 ENSG00000258944
ENSG00000258957 ENSG00000258963 ENSG00000258967 ENSG00000258970 ENSG00000258982 ENSG00000258989 ENSG00000258999 ENSG00000259003 ENSG00000259010 ENSG00000259013 ENSG00000259023 ENSG00000259053 ENSG00000259054 ENSG00000259059 ENSG00000259060 ENSG00000259064 ENSG00000259066 ENSG00000259080 ENSG00000259086 ENSG00000259088 ENSG00000259100 ENSG00000259109 ENSG00000259115 ENSG00000259117 ENSG00000259130
ENSG00000259132 ENSG00000259137 ENSG00000259140 ENSG00000259142 ENSG00000259144 ENSG00000259155 ENSG00000259164 ENSG00000259167 ENSG00000259171 ENSG00000259192 ENSG00000259215 ENSG00000259228 ENSG00000259235 ENSG00000259242 ENSG00000259251 ENSG00000259269 ENSG00000259275 ENSG00000259279 ENSG00000259280 ENSG00000259288 ENSG00000259301 ENSG00000259316 ENSG00000259319 ENSG00000259322 ENSG00000259337
ENSG00000259340 ENSG00000259347 ENSG00000259349 ENSG00000259350 ENSG00000259363 ENSG00000259370 ENSG00000259374 ENSG00000259404 ENSG00000259416 ENSG00000259424 ENSG00000259425 ENSG00000259430 ENSG00000259433 ENSG00000259434 ENSG00000259441 ENSG00000259467 ENSG00000259474 ENSG00000259475 ENSG00000259498 ENSG00000259522 ENSG00000259557 ENSG00000259562 ENSG00000259564 ENSG00000259572 ENSG00000259577
ENSG00000259579 ENSG00000259580 ENSG00000259581 ENSG00000259585 ENSG00000259589 ENSG00000259595 ENSG00000259609 ENSG00000259630 ENSG00000259641 ENSG00000259642 ENSG00000259664 ENSG00000259669 ENSG00000259675 ENSG00000259685 ENSG00000259687 ENSG00000259692 ENSG00000259699 ENSG00000259700 ENSG00000259712 ENSG00000259717 ENSG00000259723 ENSG00000259725 ENSG00000259753 ENSG00000259755 ENSG00000259784
ENSG00000259788 ENSG00000259826 ENSG00000259827 ENSG00000259838 ENSG00000259843 ENSG00000259848 ENSG00000259859 ENSG00000259863 ENSG00000259864 ENSG00000259867 ENSG00000259910 ENSG00000259943 ENSG00000259950 ENSG00000259984 ENSG00000259996 ENSG00000260000 ENSG00000260007 ENSG00000260018 ENSG00000260031 ENSG00000260057 ENSG00000260081 ENSG00000260093 ENSG00000260101 ENSG00000260148 ENSG00000260156
ENSG00000260170 ENSG00000260173 ENSG00000260213 ENSG00000260219 ENSG00000260233 ENSG00000260249 ENSG00000260271 ENSG00000260274 ENSG00000260275 ENSG00000260281 ENSG00000260282 ENSG00000260285 ENSG00000260302 ENSG00000260338 ENSG00000260342 ENSG00000260347 ENSG00000260350 ENSG00000260352 ENSG00000260382 ENSG00000260403 ENSG00000260404 ENSG00000260411 ENSG00000260420 ENSG00000260430 ENSG00000260443
ENSG00000260451 ENSG00000260475 ENSG00000260479 ENSG00000260488 ENSG00000260493 ENSG00000260498 ENSG00000260519 ENSG00000260526 ENSG00000260537 ENSG00000260549 ENSG00000260565 ENSG00000260572 ENSG00000260584 ENSG00000260608 ENSG00000260641 ENSG00000260657 ENSG00000260664 ENSG00000260669 ENSG00000260702 ENSG00000260714 ENSG00000260729 ENSG00000260735 ENSG00000260742 ENSG00000260774 ENSG00000260776
ENSG00000260778 ENSG00000260782 ENSG00000260795 ENSG00000260806 ENSG00000260818 ENSG00000260851 ENSG00000260874 ENSG00000260887 ENSG00000260889 ENSG00000260899 ENSG00000260908 ENSG00000260909 ENSG00000260910 ENSG00000260923 ENSG00000260927 ENSG00000260992 ENSG00000261002 ENSG00000261029 ENSG00000261057 ENSG00000261067 ENSG00000261071 ENSG00000261072 ENSG00000261080 ENSG00000261092 ENSG00000261094
ENSG00000261108 ENSG00000261130 ENSG00000261147 ENSG00000261197 ENSG00000261202 ENSG00000261215 ENSG00000261220 ENSG00000261227 ENSG00000261239 ENSG00000261242 ENSG00000261303 ENSG00000261316 ENSG00000261332 ENSG00000261348 ENSG00000261349 ENSG00000261416 ENSG00000261420 ENSG00000261423 ENSG00000261427 ENSG00000261431 ENSG00000261437 ENSG00000261439 ENSG00000261458 ENSG00000261459 ENSG00000261485
ENSG00000261487 ENSG00000261514 ENSG00000261553 ENSG00000261575 ENSG00000261582 ENSG00000261595 ENSG00000261606 ENSG00000261711 ENSG00000261717 ENSG00000261727 ENSG00000261759 ENSG00000261761 ENSG00000261793 ENSG00000261804 ENSG00000261810 ENSG00000261831 ENSG00000261832 ENSG00000261882 ENSG00000261884 ENSG00000261886 ENSG00000262001 ENSG00000262067 ENSG00000262074 ENSG00000262099 ENSG00000262294
ENSG00000262302 ENSG00000262304 ENSG00000262420 ENSG00000262434 ENSG00000262481 ENSG00000262560 ENSG00000262561 ENSG00000262583 ENSG00000262587 ENSG00000262633 ENSG00000262636 ENSG00000262660 ENSG00000262670 ENSG00000262728 ENSG00000262803 ENSG00000262831 ENSG00000262879 ENSG00000262920 ENSG00000262962 ENSG00000263020 ENSG00000263063 ENSG00000263096 ENSG00000263125 ENSG00000263212 ENSG00000263293
ENSG00000263307 ENSG00000263312 ENSG00000263370 ENSG00000263482 ENSG00000263551 ENSG00000263620 ENSG00000263627 ENSG00000263648 ENSG00000263682 ENSG00000263709 ENSG00000263748 ENSG00000263809 ENSG00000263884 ENSG00000263917 ENSG00000263934 ENSG00000263958 ENSG00000263963 ENSG00000264031 ENSG00000264057 ENSG00000264058 ENSG00000264070 ENSG00000264148 ENSG00000264176 ENSG00000264187 ENSG00000264300
ENSG00000264340 ENSG00000264431 ENSG00000264443 ENSG00000264458 ENSG00000264488 ENSG00000264538 ENSG00000264545 ENSG00000264575 ENSG00000264589 ENSG00000264659 ENSG00000264668 ENSG00000264714 ENSG00000264772 ENSG00000264813 ENSG00000264834 ENSG00000264845 ENSG00000264860 ENSG00000264914 ENSG00000264920 ENSG00000264970 ENSG00000265008 ENSG00000265015 ENSG00000265028 ENSG00000265060 ENSG00000265099
ENSG00000265168 ENSG00000265179 ENSG00000265257 ENSG00000265342 ENSG00000265451 ENSG00000265460 ENSG00000265690 ENSG00000265818 ENSG00000265888 ENSG00000265916 ENSG00000266009 ENSG00000266013 ENSG00000266036 ENSG00000266117 ENSG00000266184 ENSG00000266202 ENSG00000266208 ENSG00000266251 ENSG00000266256 ENSG00000266302 ENSG00000266441 ENSG00000266527 ENSG00000266575 ENSG00000266673 ENSG00000266718
ENSG00000266771 ENSG00000266774 ENSG00000266794 ENSG00000266824 ENSG00000266844 ENSG00000266865 ENSG00000266885 ENSG00000266904 ENSG00000266920 ENSG00000266929 ENSG00000266933 ENSG00000266950 ENSG00000266953 ENSG00000266955 ENSG00000266959 ENSG00000266969 ENSG00000266984 ENSG00000267001 ENSG00000267002 ENSG00000267022 ENSG00000267036 ENSG00000267046 ENSG00000267047 ENSG00000267059 ENSG00000267082
ENSG00000267084 ENSG00000267110 ENSG00000267120 ENSG00000267121 ENSG00000267125 ENSG00000267140 ENSG00000267144 ENSG00000267147 ENSG00000267150 ENSG00000267154 ENSG00000267162 ENSG00000267166 ENSG00000267173 ENSG00000267174 ENSG00000267179 ENSG00000267188 ENSG00000267191 ENSG00000267209 ENSG00000267228 ENSG00000267239 ENSG00000267261 ENSG00000267265 ENSG00000267268 ENSG00000267278 ENSG00000267280
ENSG00000267282 ENSG00000267287 ENSG00000267299 ENSG00000267312 ENSG00000267314 ENSG00000267315 ENSG00000267321 ENSG00000267322 ENSG00000267334 ENSG00000267335 ENSG00000267340 ENSG00000267348 ENSG00000267360 ENSG00000267371 ENSG00000267375 ENSG00000267376 ENSG00000267383 ENSG00000267395 ENSG00000267396 ENSG00000267408 ENSG00000267416 ENSG00000267417 ENSG00000267422 ENSG00000267436 ENSG00000267446
ENSG00000267475 ENSG00000267477 ENSG00000267490 ENSG00000267506 ENSG00000267518 ENSG00000267519 ENSG00000267530 ENSG00000267532 ENSG00000267533 ENSG00000267552 ENSG00000267557 ENSG00000267559 ENSG00000267561 ENSG00000267570 ENSG00000267581 ENSG00000267582 ENSG00000267591 ENSG00000267594 ENSG00000267595 ENSG00000267598 ENSG00000267640 ENSG00000267642 ENSG00000267654 ENSG00000267658 ENSG00000267676
ENSG00000267681 ENSG00000267699 ENSG00000267737 ENSG00000267740 ENSG00000267748 ENSG00000267750 ENSG00000267751 ENSG00000267760 ENSG00000267764 ENSG00000267767 ENSG00000267768 ENSG00000267778 ENSG00000267799 ENSG00000267827 ENSG00000267852 ENSG00000267858 ENSG00000267905 ENSG00000267952 ENSG00000267980 ENSG00000267986 ENSG00000268015 ENSG00000268061 ENSG00000268107 ENSG00000268133 ENSG00000268153
ENSG00000268163 ENSG00000268173 ENSG00000268186 ENSG00000268230 ENSG00000268243 ENSG00000268266 ENSG00000268364 ENSG00000268400 ENSG00000268510 ENSG00000268541 ENSG00000268564 ENSG00000268581 ENSG00000268614 ENSG00000268643 ENSG00000268669 ENSG00000268723 ENSG00000268744 ENSG00000268750 ENSG00000268784 ENSG00000268790 ENSG00000268858 ENSG00000268869 ENSG00000268870 ENSG00000268889 ENSG00000269019
ENSG00000269026 ENSG00000269032 ENSG00000269038 ENSG00000269054 ENSG00000269107 ENSG00000269110 ENSG00000269139 ENSG00000269145 ENSG00000269148 ENSG00000269181 ENSG00000269303 ENSG00000269304 ENSG00000269307 ENSG00000269352 ENSG00000269388 ENSG00000269460 ENSG00000269473 ENSG00000269476 ENSG00000269514 ENSG00000269516 ENSG00000269519 ENSG00000269533 ENSG00000269590 ENSG00000269646 ENSG00000269711
ENSG00000269749 ENSG00000269755 ENSG00000269811 ENSG00000269859 ENSG00000269896 ENSG00000269921 ENSG00000269954 ENSG00000269961 ENSG00000269968 ENSG00000270024 ENSG00000270069 ENSG00000270084 ENSG00000270111 ENSG00000270136 ENSG00000270149 ENSG00000270177 ENSG00000270200 ENSG00000270243 ENSG00000270248 ENSG00000270252 ENSG00000270269 ENSG00000270299 ENSG00000270304 ENSG00000270316 ENSG00000270324
ENSG00000270330 ENSG00000270332 ENSG00000270344 ENSG00000270411 ENSG00000270412 ENSG00000270419 ENSG00000270427 ENSG00000270433 ENSG00000270435 ENSG00000270504 ENSG00000270518 ENSG00000270532 ENSG00000270533 ENSG00000270549 ENSG00000270562 ENSG00000270578 ENSG00000270593 ENSG00000270604 ENSG00000270607 ENSG00000270664 ENSG00000270673 ENSG00000270688 ENSG00000270689 ENSG00000270699 ENSG00000270705
ENSG00000270714 ENSG00000270718 ENSG00000270729 ENSG00000270754 ENSG00000270761 ENSG00000270775 ENSG00000270780 ENSG00000270808 ENSG00000270872 ENSG00000270876 ENSG00000270929 ENSG00000270957 ENSG00000270966 ENSG00000270977 ENSG00000270980 ENSG00000270982 ENSG00000270997 ENSG00000271002 ENSG00000271018 ENSG00000271022 ENSG00000271040 ENSG00000271042 ENSG00000271064 ENSG00000271086 ENSG00000271099
ENSG00000271109 ENSG00000271119 ENSG00000271136 ENSG00000271159 ENSG00000271180 ENSG00000271187 ENSG00000271192 ENSG00000271200 ENSG00000271253 ENSG00000271275 ENSG00000271335 ENSG00000271353 ENSG00000271361 ENSG00000271365 ENSG00000271380 ENSG00000271414 ENSG00000271443 ENSG00000271474 ENSG00000271482 ENSG00000271490 ENSG00000271495 ENSG00000271538 ENSG00000271576 ENSG00000271581 ENSG00000271589
ENSG00000271596 ENSG00000271609 ENSG00000271616 ENSG00000271625 ENSG00000271631 ENSG00000271654 ENSG00000271664 ENSG00000271667 ENSG00000271698 ENSG00000271714 ENSG00000271727 ENSG00000271741 ENSG00000271779 ENSG00000271784 ENSG00000271849 ENSG00000271853 ENSG00000271855 ENSG00000271857 ENSG00000271880 ENSG00000271888 ENSG00000271889 ENSG00000271918 ENSG00000271919 ENSG00000271938 ENSG00000271943
ENSG00000271949 ENSG00000271991 ENSG00000272006 ENSG00000272053 ENSG00000272057 ENSG00000272081 ENSG00000272086 ENSG00000272104 ENSG00000272139 ENSG00000272145 ENSG00000272146 ENSG00000272162 ENSG00000272172 ENSG00000272192 ENSG00000272195 ENSG00000272205 ENSG00000272250 ENSG00000272259 ENSG00000272269 ENSG00000272273 ENSG00000272277 ENSG00000272282 ENSG00000272297 ENSG00000272356 ENSG00000272374
ENSG00000272384 ENSG00000272400 ENSG00000272410 ENSG00000272438 ENSG00000272442 ENSG00000272446 ENSG00000272455 ENSG00000272459 ENSG00000272476 ENSG00000272502 ENSG00000272508 ENSG00000272523 ENSG00000272524 ENSG00000272525 ENSG00000272556 ENSG00000272562 ENSG00000272617 ENSG00000272645 ENSG00000272647 ENSG00000272657 ENSG00000272660 ENSG00000272662 ENSG00000272663 ENSG00000272677 ENSG00000272679
ENSG00000272692 ENSG00000272693 ENSG00000272710 ENSG00000272721 ENSG00000272734 ENSG00000272741 ENSG00000272752 ENSG00000272762 ENSG00000272772 ENSG00000272822 ENSG00000272853 ENSG00000272869 ENSG00000272884 ENSG00000272888 ENSG00000272894 ENSG00000272896 ENSG00000272897 ENSG00000272916 ENSG00000272917 ENSG00000272921 ENSG00000272931 ENSG00000272933 ENSG00000272967 ENSG00000272969 ENSG00000272980
ENSG00000272994 ENSG00000273004 ENSG00000273015 ENSG00000273025 ENSG00000273046 ENSG00000273047 ENSG00000273049 ENSG00000273062 ENSG00000273066 ENSG00000273084 ENSG00000273088 ENSG00000273106 ENSG00000273129 ENSG00000273137 ENSG00000273154 ENSG00000273155 ENSG00000273167 ENSG00000273179 ENSG00000273184 ENSG00000273189 ENSG00000273217 ENSG00000273249 ENSG00000273257 ENSG00000273269 ENSG00000273270
ENSG00000273272 ENSG00000273291 ENSG00000273297 ENSG00000273299 ENSG00000273331 ENSG00000273340 ENSG00000273341 ENSG00000273345 ENSG00000273432 ENSG00000273433 ENSG00000273472 ENSG00000273512 ENSG00000273537 ENSG00000273571 ENSG00000273596 ENSG00000273654 ENSG00000273674 ENSG00000273724 ENSG00000273734 ENSG00000273750 ENSG00000273784 ENSG00000273796 ENSG00000273812 ENSG00000273876 ENSG00000273903
ENSG00000273942 ENSG00000273961 ENSG00000273998 ENSG00000274055 ENSG00000274064 ENSG00000274086 ENSG00000274127 ENSG00000274167 ENSG00000274230 ENSG00000274242 ENSG00000274259 ENSG00000274269 ENSG00000274293 ENSG00000274317 ENSG00000274322 ENSG00000274346 ENSG00000274396 ENSG00000274397 ENSG00000274430 ENSG00000274468 ENSG00000274547 ENSG00000274562 ENSG00000274594 ENSG00000274605 ENSG00000274732
ENSG00000274740 ENSG00000274760 ENSG00000274775 ENSG00000274798 ENSG00000274832 ENSG00000274845 ENSG00000274864 ENSG00000274874 ENSG00000274879 ENSG00000274884 ENSG00000274892 ENSG00000274915 ENSG00000274922 ENSG00000274934 ENSG00000275038 ENSG00000275069 ENSG00000275103 ENSG00000275121 ENSG00000275130 ENSG00000275198 ENSG00000275201 ENSG00000275294 ENSG00000275359 ENSG00000275372 ENSG00000275386
ENSG00000275406 ENSG00000275468 ENSG00000275515 ENSG00000275527 ENSG00000275559 ENSG00000275589 ENSG00000275613 ENSG00000275630 ENSG00000275634 ENSG00000275645 ENSG00000275646 ENSG00000275674 ENSG00000275693 ENSG00000275784 ENSG00000275801 ENSG00000275871 ENSG00000275919 ENSG00000275929 ENSG00000275939 ENSG00000275945 ENSG00000275948 ENSG00000275956 ENSG00000276019 ENSG00000276067 ENSG00000276087
ENSG00000276089 ENSG00000276100 ENSG00000276105 ENSG00000276107 ENSG00000276116 ENSG00000276141 ENSG00000276185 ENSG00000276210 ENSG00000276229 ENSG00000276302 ENSG00000276304 ENSG00000276332 ENSG00000276386 ENSG00000276413 ENSG00000276418 ENSG00000276490 ENSG00000276494 ENSG00000276496 ENSG00000276528 ENSG00000276535 ENSG00000276538 ENSG00000276576 ENSG00000276609 ENSG00000276675 ENSG00000276685
ENSG00000276706 ENSG00000276718 ENSG00000276784 ENSG00000276805 ENSG00000276868 ENSG00000276873 ENSG00000276892 ENSG00000276940 ENSG00000276958 ENSG00000276963 ENSG00000276991 ENSG00000277013 ENSG00000277072 ENSG00000277099 ENSG00000277108 ENSG00000277112 ENSG00000277142 ENSG00000277269 ENSG00000277311 ENSG00000277324 ENSG00000277357 ENSG00000277427 ENSG00000277444 ENSG00000277460 ENSG00000277465
ENSG00000277496 ENSG00000277502 ENSG00000277511 ENSG00000277524 ENSG00000277542 ENSG00000277583 ENSG00000277599 ENSG00000277602 ENSG00000277694 ENSG00000277705 ENSG00000277708 ENSG00000277757 ENSG00000277782 ENSG00000277809 ENSG00000277830 ENSG00000277878 ENSG00000277907 ENSG00000277922 ENSG00000277957 ENSG00000277966 ENSG00000277981 ENSG00000277986 ENSG00000278013 ENSG00000278041 ENSG00000278050
ENSG00000278077 ENSG00000278144 ENSG00000278193 ENSG00000278200 ENSG00000278217 ENSG00000278334 ENSG00000278388 ENSG00000278404 ENSG00000278408 ENSG00000278441 ENSG00000278480 ENSG00000278587 ENSG00000278621 ENSG00000278678 ENSG00000278773 ENSG00000278778 ENSG00000278797 ENSG00000278819 ENSG00000278822 ENSG00000278862 ENSG00000278863 ENSG00000278865 ENSG00000278887 ENSG00000278898 ENSG00000278901
ENSG00000278915 ENSG00000278918 ENSG00000278922 ENSG00000278933 ENSG00000278934 ENSG00000278945 ENSG00000278952 ENSG00000278953 ENSG00000278962 ENSG00000278965 ENSG00000278966 ENSG00000278969 ENSG00000278971 ENSG00000278973 ENSG00000278982 ENSG00000278986 ENSG00000278993 ENSG00000278999 ENSG00000279010 ENSG00000279015 ENSG00000279016 ENSG00000279029 ENSG00000279030 ENSG00000279035 ENSG00000279036
ENSG00000279040 ENSG00000279044 ENSG00000279048 ENSG00000279063 ENSG00000279065 ENSG00000279068 ENSG00000279069 ENSG00000279071 ENSG00000279075 ENSG00000279082 ENSG00000279083 ENSG00000279086 ENSG00000279093 ENSG00000279097 ENSG00000279106 ENSG00000279107 ENSG00000279114 ENSG00000279121 ENSG00000279123 ENSG00000279130 ENSG00000279140 ENSG00000279157 ENSG00000279161 ENSG00000279164 ENSG00000279174
ENSG00000279196 ENSG00000279197 ENSG00000279198 ENSG00000279203 ENSG00000279204 ENSG00000279212 ENSG00000279227 ENSG00000279230 ENSG00000279233 ENSG00000279237 ENSG00000279243 ENSG00000279257 ENSG00000279259 ENSG00000279283 ENSG00000279296 ENSG00000279306 ENSG00000279311 ENSG00000279320 ENSG00000279322 ENSG00000279326 ENSG00000279329 ENSG00000279340 ENSG00000279362 ENSG00000279363 ENSG00000279368
ENSG00000279369 ENSG00000279372 ENSG00000279377 ENSG00000279378 ENSG00000279382 ENSG00000279388 ENSG00000279393 ENSG00000279407 ENSG00000279410 ENSG00000279412 ENSG00000279419 ENSG00000279422 ENSG00000279430 ENSG00000279443 ENSG00000279446 ENSG00000279450 ENSG00000279459 ENSG00000279472 ENSG00000279488 ENSG00000279491 ENSG00000279504 ENSG00000279520 ENSG00000279524 ENSG00000279528 ENSG00000279530
ENSG00000279532 ENSG00000279539 ENSG00000279565 ENSG00000279572 ENSG00000279576 ENSG00000279579 ENSG00000279584 ENSG00000279586 ENSG00000279590 ENSG00000279591 ENSG00000279599 ENSG00000279601 ENSG00000279602 ENSG00000279605 ENSG00000279609 ENSG00000279613 ENSG00000279621 ENSG00000279631 ENSG00000279641 ENSG00000279650 ENSG00000279653 ENSG00000279660 ENSG00000279672 ENSG00000279673 ENSG00000279677
ENSG00000279689 ENSG00000279691 ENSG00000279692 ENSG00000279693 ENSG00000279694 ENSG00000279699 ENSG00000279700 ENSG00000279708 ENSG00000279711 ENSG00000279722 ENSG00000279724 ENSG00000279730 ENSG00000279742 ENSG00000279744 ENSG00000279753 ENSG00000279756 ENSG00000279781 ENSG00000279791 ENSG00000279796 ENSG00000279799 ENSG00000279805 ENSG00000279809 ENSG00000279814 ENSG00000279825 ENSG00000279827
ENSG00000279833 ENSG00000279836 ENSG00000279840 ENSG00000279841 ENSG00000279859 ENSG00000279865 ENSG00000279872 ENSG00000279877 ENSG00000279879 ENSG00000279881 ENSG00000279884 ENSG00000279886 ENSG00000279901 ENSG00000279908 ENSG00000279918 ENSG00000279919 ENSG00000279925 ENSG00000279930 ENSG00000279935 ENSG00000279939 ENSG00000279940 ENSG00000279946 ENSG00000279971 ENSG00000279979 ENSG00000279982
ENSG00000279986 ENSG00000279988 ENSG00000279992 ENSG00000279993 ENSG00000280032 ENSG00000280035 ENSG00000280040 ENSG00000280041 ENSG00000280046 ENSG00000280050 ENSG00000280054 ENSG00000280121 ENSG00000280122 ENSG00000280124 ENSG00000280129 ENSG00000280130 ENSG00000280132 ENSG00000280138 ENSG00000280139 ENSG00000280152 ENSG00000280155 ENSG00000280156 ENSG00000280157 ENSG00000280160 ENSG00000280161
ENSG00000280163 ENSG00000280173 ENSG00000280177 ENSG00000280181 ENSG00000280182 ENSG00000280184 ENSG00000280186 ENSG00000280187 ENSG00000280194 ENSG00000280211 ENSG00000280222 ENSG00000280225 ENSG00000280229 ENSG00000280233 ENSG00000280241 ENSG00000280245 ENSG00000280247 ENSG00000280255 ENSG00000280265 ENSG00000280277 ENSG00000280288 ENSG00000280302 ENSG00000280303 ENSG00000280310 ENSG00000280311
ENSG00000280312 ENSG00000280326 ENSG00000280331 ENSG00000280340 ENSG00000280347 ENSG00000280351 ENSG00000280359 ENSG00000280365 ENSG00000280367 ENSG00000280400 ENSG00000280401 ENSG00000280404 ENSG00000280406 ENSG00000280407 ENSG00000280414 ENSG00000280417 ENSG00000280420 ENSG00000280426 ENSG00000280429 ENSG00000280432 ENSG00000280439 ENSG00000280440 ENSG00000280444 ENSG00000280446 ENSG00000280530
ENSG00000280571 ENSG00000280603 ENSG00000280607 ENSG00000280671 ENSG00000280683 ENSG00000280717 ENSG00000280734 ENSG00000280778 ENSG00000280836 ENSG00000280850 ENSG00000280852 ENSG00000280890 ENSG00000280893 ENSG00000280904 ENSG00000280916 ENSG00000280987 ENSG00000280991 ENSG00000281010 ENSG00000281039 ENSG00000281126 ENSG00000281133 ENSG00000281159 ENSG00000281227 ENSG00000281273 ENSG00000281311
ENSG00000281348 ENSG00000281501 ENSG00000281566 ENSG00000281620 ENSG00000281641 ENSG00000281676 ENSG00000281721 ENSG00000281741 ENSG00000281769 ENSG00000281808 ENSG00000281873 ENSG00000281937 ENSG00000282034 ENSG00000282206 ENSG00000282278 ENSG00000282381 ENSG00000282413 ENSG00000282502 ENSG00000282527 ENSG00000282682 ENSG00000282728 ENSG00000282827 ENSG00000282836 ENSG00000282840 ENSG00000282870
ENSG00000282907 ENSG00000282940 ENSG00000282988 ENSG00000282995 ENSG00000282996 ENSG00000283000 ENSG00000283010 ENSG00000283023 ENSG00000283057 ENSG00000283064 ENSG00000283108 ENSG00000283138 ENSG00000283142 ENSG00000283143 ENSG00000283147 ENSG00000283149 ENSG00000283151 ENSG00000283156 ENSG00000283162 ENSG00000283176 ENSG00000283179 ENSG00000283189 ENSG00000283196 ENSG00000283197 ENSG00000283201
ENSG00000283208 ENSG00000283224 ENSG00000283228 ENSG00000283233 ENSG00000283234 ENSG00000283245 ENSG00000283251 ENSG00000283263 ENSG00000283265 ENSG00000283269 ENSG00000283299 ENSG00000283321 ENSG00000283332 ENSG00000283352 ENSG00000283366 ENSG00000283368 ENSG00000283403 ENSG00000283411 ENSG00000283421 ENSG00000283430 ENSG00000283440 ENSG00000283451 ENSG00000283467 ENSG00000283494 ENSG00000283511
ENSG00000283515 ENSG00000283528 ENSG00000283549 ENSG00000283563 ENSG00000283577 ENSG00000283580 ENSG00000283590 ENSG00000283618 ENSG00000283619 ENSG00000283635 ENSG00000283663 ENSG00000283675 ENTPD1 ENTPD1-AS1 ENTPD2 ENTPD3 ENTPD3-AS1 ENTPD4 ENTPD5 ENTPD6 ENTPD7 ENTPD8 ENTR1 ENTREP1 ENTREP2
ENTREP3 ENY2 EOGT EOLA1 EOLA1-DT EOLA2 EOLA2-DT EOMES EP300 EP300-AS1 EP400 EP400P1 EPAS1 EPB41 EPB41L1 EPB41L2 EPB41L3 EPB41L4A EPB41L4A-DT EPB41L4B EPB41L5 EPC1 EPC1-AS1 EPC2 EPCAM
EPCIP-AS1 EPDR1 EPG5 EPGN EPHA1 EPHA10 EPHA2 EPHA3 EPHA4 EPHA5 EPHA5-AS1 EPHA6 EPHA7 EPHB1 EPHB2 EPHB3 EPHB4 EPHB6 EPHX1 EPHX2 EPHX4 EPIC1 EPIST EPM2A EPM2A-DT
EPM2AIP1 EPN1 EPN2 EPN3 EPOR EPPK1 EPRS1 EPS15 EPS15-AS1 EPS15L1 EPS8 EPS8L1 EPS8L2 EPSTI1 ERAL1 ERAP1 ERAP2 ERBB2 ERBB3 ERBB4 ERBIN ERC1 ERC2 ERCC1 ERCC2
ERCC3 ERCC4 ERCC5 ERCC6 ERCC6L ERCC6L2 ERCC6L2-AS1 ERCC8 EREG ERF ERFE ERG ERG28 ERGIC1 ERGIC2 ERGIC3 ERH ERI1 ERI2 ERI3 ERICH1 ERICH2 ERICH5 ERICH6 ERICH6-AS1
ERLEC1 ERLIN1 ERLIN2 ERLN ERMAP ERMARD ERMN ERMP1 ERN1 ERN2 ERO1A ERO1B ERP27 ERP29 ERP44 ERRFI1 ERV3-1 ERVE-5 ERVK3-1 ERVMER34-1 ERVW-1 ESAM ESAM-AS1 ESCO1 ESCO2
ESD ESF1 ESPL1 ESPN ESPNL ESR1 ESR2 ESRP1 ESRP2 ESRRA ESRRB ESRRG ESS2 ESYT1 ESYT2 ESYT3 ETAA1 ETF1 ETFA ETFB ETFBKMT ETFDH ETFRF1 ETHE1 ETNK1
ETNK1-DT ETNK2 ETNPPL ETS1 ETS2 ETV1 ETV2 ETV3 ETV4 ETV5 ETV5-AS1 ETV6 ETV7 EVA1A EVA1A-AS EVA1B EVA1C EVA1CP5 EVC EVC2 EVI2A EVI5 EVI5L EVL EVPL
EVPLL EWSAT1 EWSR1 EXD1 EXD2 EXD3 EXO1 EXO5 EXOC1 EXOC1L EXOC2 EXOC3 EXOC3L1 EXOC3L2 EXOC3L4 EXOC4 EXOC5 EXOC5P1 EXOC6 EXOC6B EXOC7 EXOC8 EXOG EXOSC1 EXOSC10
EXOSC2 EXOSC3 EXOSC4 EXOSC5 EXOSC6 EXOSC7 EXOSC8 EXOSC9 EXPH5 EXT1 EXT2 EXTL1 EXTL2 EXTL3 EXTL3-AS1 EYA1 EYA2 EYA2-AS1 EYA3 EYA4 EYS EZH1 EZH2 EZR F10
F11-AS1 F11R F12 F2 F2R F2RL1 F3 F8 F8A1 FA2H FAABTP FAAH FAAH2 FAAP100 FAAP20 FAAP24 FABP3 FABP5 FABP5P3 FABP5P5 FADD FADS1 FADS2 FADS3 FAF1
FAF2 FAH FAHD1 FAHD2A FAHD2B FAIM FAIM2 FALEC FAM107A FAM107B FAM110A FAM110B FAM110C FAM111A FAM111A-DT FAM111B FAM114A1 FAM114A2 FAM117A FAM117B FAM120A FAM120AOS FAM120B FAM120C FAM124A
FAM124B FAM131A FAM131B FAM131B-AS2 FAM131C FAM133A FAM133B FAM133GP FAM135A FAM135A-AS1 FAM135B FAM13A FAM13B FAM13C FAM149A FAM149B1 FAM151AP1 FAM151B FAM151B-DT FAM156A FAM157A FAM157D FAM161A FAM162A FAM162B
FAM163B FAM167A FAM168A FAM168B FAM169A FAM169BP FAM170A FAM171A1 FAM171A2 FAM171B FAM174A FAM174A-DT FAM174B FAM174C FAM177B FAM178B FAM180A FAM181B FAM184A FAM184B FAM185A FAM186A FAM187A FAM193A FAM193B
FAM199X FAM204A FAM209A FAM20A FAM20B FAM20C FAM216A FAM217B FAM218A FAM219A FAM219B FAM21EP FAM220A FAM221A FAM221B FAM222A FAM222A-AS1 FAM222B FAM225B FAM227A FAM227B FAM228A FAM228B FAM229A FAM229B
FAM230C FAM234A FAM234B FAM237A FAM239C FAM240C FAM241A FAM241B FAM24B FAM27B FAM27C FAM32A FAM3A FAM3B FAM3C FAM3D FAM43A FAM43B FAM47E FAM47E-STBD1 FAM50A FAM50B FAM53A FAM53B FAM53B-AS1
FAM66B FAM66C FAM76A FAM76B FAM78A FAM78B FAM81A FAM86B1 FAM86B2 FAM86B2-DT FAM86B3P FAM86C1P FAM86C2P FAM86DP FAM86EP FAM86FP FAM86GP FAM86HP FAM86JP FAM86KP FAM86MP FAM87A FAM87B FAM88B FAM89A
FAM89B FAM8A1 FAM91A1 FAN1 FANCA FANCB FANCD2 FANCD2OS FANCE FANCG FANCI FANCL FANCM FANK1 FANK1-AS1 FAR1 FAR2 FARP1 FARP2 FARS2 FARS2-AS1 FARS2-AS2 FARSA FARSA-AS1 FARSB
